inositol biosynthetic process
Mus musculus, Gene Ontology annotations

The chemical reactions and pathways resulting in the formation of inositol, 1,2,3,4,5,6-cyclohexanehexol, a growth factor for animals and microorganisms.

Identifier: GO:0006021
Synonyms: inositol anabolism; inositol biosynthesis; inositol formation; inositol synthesis; vitamin Bh biosynthesis; vitamin Bh biosynthetic process
Parent terms: is a inositol metabolic process; is a polyol biosynthetic process
Aspect: biological process
Evidence codes: IBA biological aspect of ancestor; IEA electronic annotation; ISO sequence orthology

Genes annotated directly (3):
- Impa1 (inositol (myo)-1(or 4)-monophosphatase 1): involved in, IEA
- Impa2 (inositol monophosphatase 2): involved in, IEA
- Isyna1 (myo-inositol 1-phosphate synthase A1): involved in, IEA; IBA; ISO
